# GDP-Man:Man(1)GlcNAc(2)-PP-Dol alpha-1,3-mannosyltransferase activity

Organism: Schizosaccharomyces pombe
Source: Gene Ontology annotations
Aspect: molecular function
Evidence codes: IEA electronic annotation; ISO sequence orthology; ISS sequence or structural similarity

Catalysis of the reaction: a beta-D-Man-(1->4)-beta-D-GlcNAc-(1->4)-alpha-D-GlcNAc-diphospho-di-trans,poly-cis-dolichol + GDP-alpha-D-mannose = an alpha-D-Man-(1->3)-beta-D-Man-(1->4)-beta-D-GlcNAc-(1->4)-alpha-D-GlcNAc-diphospho-di-trans,poly-cis-dolichol + GDP + H+.

Genes annotated directly (1):
- alg2 (mannosyltransferase complex subunit Alg2): enables, IEA; ISO; ISS

Identifier: GO:0004378
Synonyms: GDP-D-mannose:D-Man-beta-(1->4)-D-GlcNAc-beta-(1->4)-D-GlcNAc-diphosphodolichol 3-alpha-mannosyltransferase activity
Parent terms: is a alpha-1,3-mannosyltransferase activity; is a GlcNAc(2)-PP-Dol mannosyltransferase activity
